# aldosterone biosynthetic process

Organism: Rattus norvegicus
Source: Gene Ontology annotations
Aspect: biological process
Evidence codes: IBA biological aspect of ancestor; IDA direct assay; IEA electronic annotation; IMP mutant phenotype; ISO sequence orthology

The chemical reactions and pathways resulting in the formation of aldosterone, a corticosteroid hormone that is produced by the zona glomerulosa of the adrenal cortex and regulates salt (sodium and potassium) and water balance.

Genes annotated directly (5):
- Cacna1h (calcium voltage-gated channel subunit alpha1 H): involved in, IMP PMID:19342457; ISO
- Cyp11b1 (cytochrome P450, family 11, subfamily b, polypeptide 1): involved in, IMP PMID:19342457; IBA; IEA
- Cyp11b2 (cytochrome P450, family 11, subfamily b, polypeptide 2): involved in, IDA PMID:11832364; IBA; IEA; ISO
- Cyp11b2l1 (cytochrome P450, family 11, subfamily b, polypeptide 2 like 1): involved in, IEA
- Cyp11b3 (cytochrome P450, family 11, subfamily b, polypeptide 3): acts upstream of or within, ISO | involved in, IEA; ISO

Identifier: GO:0032342
Parent terms: is a C21-steroid hormone biosynthetic process; is a mineralocorticoid biosynthetic process; is a aldosterone metabolic process; is a primary alcohol biosynthetic process; is a ketone biosynthetic process; is a aldehyde biosynthetic process; is a olefinic compound biosynthetic process
